GOCC_POSTSYNAPTIC_CYTOSOL
Mus musculus, MSigDB 2026.2.Mm, GO cellular component

postsynaptic cytosol

Exact source: GO:0099524

Members (52):
- Sumo3 (small ubiquitin-like modifier 3)
- Sumo1 (small ubiquitin-like modifier 1)
- Pin1 (peptidyl-prolyl cis/trans isomerase, NIMA-interacting 1)
- Htt (huntingtin)
- Gda (guanine deaminase)
- Sumo2 (small ubiquitin-like modifier 2)
- Pten (phosphatase and tensin homolog)
- Calb1 (calbindin 1)
- Fus (fused in sarcoma)
- Gnaq (guanine nucleotide binding protein, alpha q polypeptide)
- Homer1 (homer scaffolding protein 1)
- Ogt (O-linked N-acetylglucosamine (GlcNAc) transferase (UDP-N-acetylglucosamine:polypeptide-N-acetylglucosaminyl transferase))
- Fmr1 (fragile X messenger ribonucleoprotein 1)
- Mtor (mechanistic target of rapamycin kinase)
- Syt1 (synaptotagmin I)
- Senp7 (SUMO1/sentrin specific peptidase 7)
- Prkcd (protein kinase C, delta)
- Dag1 (dystroglycan 1)
- Kif5a (kinesin family member 5A)
- Kif5c (kinesin family member 5C)
- Plcb1 (phospholipase C, beta 1)
- Calm3 (calmodulin 3)
- Pin1rt1 (peptidyl-prolyl cis/trans isomerase, NIMA-interacting 1, retrogene 1)
- Camk2a (calcium/calmodulin-dependent protein kinase II alpha)
- Eif4ebp1 (eukaryotic translation initiation factor 4E binding protein 1)
- Ube3a (ubiquitin protein ligase E3A)
- Nedd4 (neural precursor cell expressed, developmentally down-regulated 4)
- Pias1 (protein inhibitor of activated STAT 1)
- Camk2g (calcium/calmodulin-dependent protein kinase II gamma)
- Senp6 (SUMO/sentrin specific peptidase 6)
- Fbxo45 (F-box protein 45)
- Ncs1 (neuronal calcium sensor 1)
- Senp1 (SUMO1/sentrin specific peptidase 1)
- Tnk2 (tyrosine kinase, non-receptor, 2)
- Pias3 (protein inhibitor of activated STAT 3)
- Senp5 (SUMO/sentrin specific peptidase 5)
- Fabp5 (fatty acid binding protein 5, epidermal)
- Hap1 (huntingtin-associated protein 1)
- Aldoc (aldolase C, fructose-bisphosphate)
- Dbn1 (drebrin 1)
- Calm1 (calmodulin 1)
- Ube2i (ubiquitin-conjugating enzyme E2I)
- Baiap2 (brain-specific angiogenesis inhibitor 1-associated protein 2)
- Calm2 (calmodulin 2)
- Vamp2 (vesicle-associated membrane protein 2)
- Rims3 (regulating synaptic membrane exocytosis 3)
- Hnrnpa2b1 (heterogeneous nuclear ribonucleoprotein A2/B1)
- Kif5b (kinesin family member 5B)
- Plcb3 (phospholipase C, beta 3)
- Prkcg (protein kinase C, gamma)
- Eif4e (eukaryotic translation initiation factor 4E)
- Camk2d (calcium/calmodulin-dependent protein kinase II, delta)
